Organism: Homo sapiens
Source: MSigDB 2026.2.Hs, GO biological process

Members (294):
GLMN LGALS1 EPHB2 PLXND1 CXCL12 TNFRSF21 MIRLET7G ADAMTS18 FZD7 APOD SEMA3E FOXP3 GLI3 HLA-DRB1 ZC3H8 MIR92A1 DUSP1 PLA2G2F MIR939 BMP4 VEGFA CBLL1 FBLN1 PTPRC CX3CL1
SPOCK1 PLA2G2D MAD2L2 ASS1 EPHA2 PLXNB3 SPI1 RNF7 SIPA1 CDH1 NF2 PDCD1LG2 IFNL1 RC3H2 LILRB1 CD9 GTPBP4 ADAM10 ADTRP MAP4K4 MUC1 DEFB118 MMP14 SDC4 TBX21
ANXA1 PLA2G2A ANGPT1 MAP2K1 BTLA PLXNB1 FAM107A MIR29C HLA-E VSIG4 CD69 PSMA2 PSMA7 ERBB3 TGFBI CD164 AJAP1 PPARA TIPE2 LPXN PRKAR1A ZBTB7B TNFSF18 BMP6 PODXL
TMX1 MUC21 JAK2 PSMB4 MMP2 RASA1 PTPN11 PRNP TWSG1 PRKG1 UFL1 MELTF KLF4 DUSP3 CRTAM ACVRL1 PSMA5 RUNX1 STAT5A MIR675 XCL1 HAVCR2 CAPN2 CASK AP1AR
DSCAM SEMA6A PDE3B ARG2 PSMA6 LGALS3 MIR31 PRKCD MAP2K5 VTCN1 LGALS9C CEBPB GCNT2 MIR9-1 MIR141 IL10 RC3H1 KANK1 CCL28 DAPL1 SMAD7 GPNMB DACT2 MYADM BMP2
CDKN2A ACTN4 RIPOR2 DUSP22 SPN PTK2 MIR21 DLC1 ADAMDEC1 WNK1 SCRIB PLA2G5 PSMB2 LOXL3 HFE JAM3 ADAM15 IL1RN CBLB RGCC PSMB8 MIR183 IFNB1 SERPINE1 SWAP70
THBS1 LAG3 PSMA4 EPCAM SLC4A2 ABCA12 PLXNB2 APOA1 MIRLET7E PTPN22 CSK ALOX12 ACER2 EPHA4 C1QTNF1 AKT1 ZNF703 HRG CBL IL4I1 POSTN CBFB CLASP2 SEMA4D NOTCH1
FZD4 PSMB10 TBCD TMEM131L PSMA1 EFNA5 FGL1 LILRB4 SEMA5A PTEN PSMB1 HLA-G RUNX3 PSMB3 SERPINE2 CCL25 MIR138-1 CORO2B MIR146A WNT1 LGALS9B HOXA7 B4GALNT2 LAPTM5 NOTCH4
HMGB1 MIR503 SPRY4 MIR27A ILDR2 MIR222 VSIR TARM1 CTSG SOCS5 CYP1B1 LGALS9 RCC2 MMP12 CR1 ADIPOQ TACSTD2 MYOC YTHDF2 PAG1 TRPV4 PLXNC1 MAPK7 CORO1C KNG1
LILRB2 SPINT2 CDSN MIR221 CFL1 SOCS1 JAK3 TGFB1 LAMB1 SH2B3 PTPN2 CD274 CCL21 PPM1F MDK EFNA1 FYN BTN2A2 DMTN NEXMIF TNFRSF14 JAG1 MIR181C ASCL2 FXYD5
IRF1 PTPN1 GNRH1 PTPRO ARG1 LAX1 RAB40C MIR192 ZC3H12A MIR125A FOXJ1 RAG2 RHOA PHLDB2 ARHGDIG CEACAM1 TNFSF4 ADAM22 CD300A PLG PDCD1 METTL3 DLG5 GBP1 SRC
IL2 ARHGAP6 MIR30B RND1 PSMB9 CUL5 SNAI2 PLET1 ITGB1BP1 MIR10A IHH AKNA IFNA2 PSMA3 CDH13 CTLA4 TIGIT GDPD2 MIA3

Gene set: GOBP_NEGATIVE_REGULATION_OF_CELL_ADHESION
negative regulation of cell adhesion
Exact source: GO:0007162
